Relations of Homo sapiens KALRN in MSigDB transcription factor motif sets, through Pathway Commons

KALRN has its expression controlled by ETS2; HNF1A; LHX3; PAX4; POU3F2; SPI1; SRF; STAT5A; TEAD1; VSX1.